Organism: Sus scrofa
Source: Gene Ontology annotations
Aspect: biological process
Evidence codes: IBA biological aspect of ancestor; IEA electronic annotation; ISS sequence or structural similarity

Genes annotated directly (1):
- VCP (valosin containing protein): involved in, IBA; IEA; ISS

Genes annotated directly: involved in, IEA (16):
ATG14, BECN1, CHMP1A, CHMP2A, CHMP2B, CHMP4A, CHMP5, CHMP6, PIK3C3, PIK3R4, SNAP29, STX17, UBQLN1, UVRAG, VAMP8, VPS16

Genes annotated directly: involved in, IBA; IEA (5):
RUBCNL, MAP1LC3C, SNX14, LAMP2, TECPR1

Genes annotated directly: involved in, IBA (5):
- TCIRG1 (T cell immune regulator 1, ATPase H+ transporting V0 subunit a3)
- A0A4X1VC33
- ATP6V0A2 (ATPase H+ transporting V0 subunit a2)
- AFG2B (AFG2 AAA ATPase homolog B)
- GABARAPL2 (GABA type A receptor associated protein like 2)

Further genes annotated to more specific terms (1):
ATP2A2

GO term: autophagosome maturation
Removal of PI3P and Atg8/LC3 after the closure of the phagophore and before the fusion with the endosome/lysosome (e.g. mammals and insects) or vacuole (yeast), and that very likely destabilizes other Atg proteins and thus enables their efficient dissociation and recycling.
Identifier: GO:0097352
Synonyms: autophagic vacuole fusion; autophagic vacuole maturation
Parent terms: is a protein-containing complex disassembly; part of macroautophagy
Child terms with annotated genes: autophagosome membrane docking (5)
